L-lysine catabolic process
Drosophila melanogaster, Gene Ontology annotations

The chemical reactions and pathways resulting in the breakdown of L-lysine.

Identifier: GO:0019477
Synonyms: L-lysine breakdown; L-lysine catabolism; L-lysine degradation
Parent terms: is a amino acid catabolic process; is a proteinogenic amino acid catabolic process
Aspect: biological process
Evidence codes: IBA biological aspect of ancestor; IC inferred by curator; IDA direct assay; IEA electronic annotation; IMP mutant phenotype; ISS sequence or structural similarity; NAS non-traceable author statement

Genes annotated directly (7):
- Aldh7A1 (Aldehyde dehydrogenase 7 family member A1): involved in, ISS
- CG1544 (uncharacterized protein): involved in, NAS PMID:38416643
- CG5214 (uncharacterized protein): involved in, IC
- CG9547 (uncharacterized protein): involved in, ISS; IEA
- Dld: involved in, ISS
- Echs1 (Enoyl-CoA hydratase, short chain 1): involved in, ISS
- LKRSDH (Lysine ketoglutarate reductase/saccharopine dehydrogenase): involved in, IDA PMID:18695041; IMP PMID:28986444; IBA; IEA
